Organism: Mus musculus
Source: Alliance of Genome Resources disease annotations
Evidence codes: IEA electronic annotation; TAS traceable author statement

Associated genes (5):
- Kcnh2 (potassium voltage-gated channel, subfamily H (eag-related), member 2): implicated, TAS (Kcnh2<tm1Hjd>) PMID:12612061 | implicated via orthology, IEA based on KCNH2 (Hsa)
- Kcnh6 (potassium voltage-gated channel, subfamily H (eag-related), member 6): implicated via orthology, IEA based on kcnh6a (Dre)
- Kcnj2 (potassium inwardly-rectifying channel, subfamily J, member 2): implicated via orthology, IEA based on KCNJ2 (Hsa)
- Kcnq1 (potassium voltage-gated channel, subfamily Q, member 1): implicated via orthology, IEA based on KCNQ1 (Hsa)
- Slc4a3 (solute carrier family 4 (anion exchanger), member 3): implicated via orthology, IEA based on SLC4A3 (Hsa), slc4a3 (Dre)

Disease: short QT syndrome
A heart conduction disease that is characterized by heart arrhythmia defined as a short QT interval on an EKG (less than 300 ms) that does not significantly change with heart rate, tall and peaked T waves, and a structurally normal heart.
Identifier: DOID:0050793
Parent terms: is a heart conduction disease; is a syndrome; is a Cardiac Arrhythmias
